# female reproductive endometrioid cancer

Organism: Homo sapiens
Source: Harmonizome dataset DISEASES Text-mining Gene-Disease Association Evidence Scores
Set type: disease
Association: gene-disease associations from automated text-mining of biomedical literature
Measurement: association by text-mining

Genes (13):
PAEP, ARID1A, WT1, TPH1, KRT7, BAX, ENO2, NCAM1, CALB2, TP53, SPP1, CHGA, SYP
